GO term: loop of Henle development
Species: Canis lupus familiaris
Database: Gene Ontology annotations
Description: The process whose specific outcome is the progression of the loop of Henle over time, from its formation to the mature structure. The loop of Henle is a nephron tubule that connects the proximal convoluted tubule to the distal convoluted tubule.
Identifier: GO:0072070
Synonyms: intermediate tubule development
Parent terms: is a nephron tubule development
Child terms with annotated genes: ascending thin limb development (2); descending thin limb development (1); specification of loop of Henle identity (2); metanephric loop of Henle development (3)
Aspect: biological process
Evidence codes: IEA electronic annotation

Genes annotated directly (1):
- JAG1 (jagged canonical Notch ligand 1): involved in, IEA

Further genes annotated to more specific terms (5):
AQP1 IRX3 HES5 PKD2 POU3F3
